Organism: Homo sapiens
Source: DSigDB
Evidence: text mining of abstracts

Genes named with it (14):
- ALB (albumin): PMID 21033229, 20607437, 21286829, 22470401, 20704379
- CFB (complement factor B): PMID 23571346, 24112660, 23869014, 24051244, 23509898, 23169015
- CXCR1 (C-X-C motif chemokine receptor 1): PMID 20050710, 22934735, 20136298, 21932821, 23862752, 21850309
- CYLD (CYLD lysine 63 deubiquitinase): PMID 23004876, 24320975, 21770105, 20798463, 20524607, 22491521
- DNER (delta/notch like EGF repeat containing): PMID 20307061, 24262759, 22043455, 20005145, 19524476
- EREG (epiregulin): PMID 22234556, 23742485, 23895219, 21861533, 20879733
- GTF2A1L (general transcription factor IIA subunit 1 like): PMID 22524006, 23379650, 23438055, 22512202, 20352774, 22629972
- HBB (hemoglobin subunit beta): PMID 21544778, 22149559, 23808945, 24743501, 23660565, 23023176
- KRT6B (keratin 6B): PMID 21298605, 21544924, 23607001, 25021914, 23875060
- PLAT (plasminogen activator, tissue type): PMID 23142817, 23170797, 22865261, 22466460, 20368092
- PMP2 (peripheral myelin protein 2): PMID 20394448, 23944642, 21291186, 22439915, 23147371, 22334044
- PR@: PMID 24344827, 22181280, 22052769, 23697603, 25021914
- RHO (rhodopsin): PMID 22290081, 24972389, 19220206, 23036572, 23518774, 22451947
- VEGFA (vascular endothelial growth factor A): PMID 22309197, 20565307, 20703030, 20703030, 21719569, 23962989

Compound: ARGON
